Organism: Homo sapiens
Source: Enrichr library DisGeNET
Set type: genes associated with a disease
Resource: https://www.disgenet.org

Genes (30):
ACTN4, ADAM9, AKT1, ANXA1, BLM, BRAF, CCL2, CD82, CDK4, CDKN2A, CMM, DDX11, EPHB2, EZH2, FAP, ILK, MAPK1, MIR145, MIR211, MMP1, ORAI1, PCNA, RAB8A, RND3, SPP1,
SRF, STIM1, TRBV20OR9-2, TSPAN8, VEGFA

Set: Invasive Skin Melanoma
